# gga-miR-12273-5p

Organism: Gallus gallus
Source: miRDB v6.0
Method: targets predicted by MirTarget, scored from 50 to 100; a score above 80 is most likely real

Predicted targets, score 80 to 90 (1):
LOC107050459

Predicted targets, score 90 to 100 (1):
PSMD14
